# regulation of mitotic cell cycle, embryonic

Organism: Rattus norvegicus
Source: Gene Ontology annotations
Aspect: biological process
Evidence codes: ISO sequence orthology

Any process that modulates the frequency, rate or extent of replication and segregation of genetic material in the embryo.

Genes annotated directly (1):
- E4f1 (E4F transcription factor 1): acts upstream of or within, ISO

Further genes annotated to more specific terms (4):
Ctnnb1 Fzd3 Hes1 Pdgfb

Identifier: GO:0009794
Synonyms: embryonic mitotic cell cycle modulation; embryonic mitotic cell cycle regulation; modulation of embryonic mitotic cell cycle progression; regulation of embryonic mitotic cell cycle; regulation of embryonic mitotic cell cycle progression; regulation of progression through embryonic mitotic cell cycle
Parent terms: is a regulation of mitotic cell cycle
Regulates: regulates mitotic cell cycle, embryonic
Child terms with annotated genes: negative regulation of mitotic cell cycle, embryonic (2); positive regulation of mitotic cell cycle, embryonic (2)
